Compound: ICX5600140
Species: Homo sapiens
Database: Probes & Drugs

Targets (9):
- GRIA1 (glutamate ionotropic receptor AMPA type subunit 1): biochemical pActivity 7.03
- GRIA2 (glutamate ionotropic receptor AMPA type subunit 2): biochemical pActivity 7.03
- GRIA3 (glutamate ionotropic receptor AMPA type subunit 3): biochemical pActivity 7.03
- GRIA4 (glutamate ionotropic receptor AMPA type subunit 4): biochemical pActivity 7.03
- GRIK1 (glutamate ionotropic receptor kainate type subunit 1): biochemical pActivity 5.31
- GRIK2 (glutamate ionotropic receptor kainate type subunit 2): biochemical pActivity 5.31
- GRIK3 (glutamate ionotropic receptor kainate type subunit 3): biochemical pActivity 5.31
- GRIK4 (glutamate ionotropic receptor kainate type subunit 4): biochemical pActivity 5.31
- GRIK5 (glutamate ionotropic receptor kainate type subunit 5): biochemical pActivity 5.31
